Organism: Homo sapiens
Source: ChEA3 tissue library, other lower GI
Content: genes co-expressed with the factor in samples of this tissue

Co-expressed genes (300):
RC3H2, KANSL1L, PHC3, NCOA3, KLHL9, LTN1, ZBTB1, ZNF441, TRIM33, NFAT5, BRAF, ZNF621, UBN2, MFN1, ZNF75D, HACE1, RANBP2, MAP4K3, ZNF17, MON2, SLC35A5, SPAG9, DMTF1, RUFY2, ALG10B,
N4BP2L2, CLOCK, NUFIP2, AKAP11, SNX14, UBE3A, RASA1, RSPRY1, TASOR, CAPN7, NSD3, KTN1, HTRA4, ZMYM2, ZFP28, PCNX4, ZNF780B, ZNF107, LATS1, ANGEL2, ATP2C1, MYSM1, KATNAL1, EFCAB13, TMED8,
FHIP2A, RUFY3, TENT2, MKLN1, PTAR1, SENP6, SMAD4, CEP120, ZNF655, PFN1P2, GNPTAB, AFF4, CHD1, RASA2, XPO4, ZNF12, EPS15, MARCHF7, ATXN7, PIGN, RBM12B, TRPM7, MAP3K2, PPIP5K2, DIS3,
ZNF736, ZNF37BP, ATF2, ZFYVE16, PLEKHA8, ICE2, ZBTB11, MAP4K5, MED13, TAS2R14, CLK4, RC3H1, SF3B1, ZNF28, NUP58, ZBTB44, ZNF33A, OGA, ZNF654, CACUL1, ZNF37A, ZNF207, MFAP3, ZNF638, UBA6,
PAN3, RICTOR, YTHDC2, TPP2, RNF217, MED23, VPS54, FNTA, RBM26, EFCAB7, MBTD1, TMEM106B, USP45, SCAF11, PIK3C3, PIK3CA, ZNF41, DDX6, AP1G1, GPR180, DNAJB14, ASB4, SMARCAD1, ADAM10, MAP3K7,
SCFD1, NCBP1, PIAS2, NHLRC2, MOB1B, UHRF2, HAUS6, GPBP1, USP33, IBTK, RPRD1A, BTBD1, ZNF254, CDH12P2, KLHL7, VEZT, WDR26, TAS2R20, ZBTB10, NUDT13, RP11-192M23.1, AEBP2, RB1CC1, PGM3, UBE2W,
SMC6, ZNF224, MTMR7, GGNBP1, CRYZP1, CHIC1, ARIH1, FBXL3, CERT1, MSL2, ZC3H11A, ZNF709, CEP95, PTPN4, UBR3, RPS6KB1, USP37, SNX13, HECTD1, S100PBP, NKTR, PRKD3, ZNF25, PCMTD1, RGPD6,
PAPOLA, ZFP62, DDX17, MATR3, APPBP2, PDS5A, ZNF782, DHX15, SS18, LARP4, CBR4, ATAD1, ZSCAN30, ITCH, ZNF248, BTBD10, TCAIM, ZFAND4, IDE, STRN, MIOS, ZNF443, OSBPL9, WDR35, BNIP2,
TRIM23, ATR, BCLAF1, ZFX, KRIT1, ZNF700, TEX35, ZBTB41, PDE6C, RANBP6, FBXO11, ZNF510, SLC30A7, RBM27, TRAPPC6B, IPO11, UBR1, SLC33A1, MTX3, BRWD1, ZNF776, NPEPPS, SLC30A6, TIGD7, MTAP,
POT1, ATAD2B, SOS1, ZDHHC17, HNRNPU, MANEA, HERC4, STAG2, UBE4A, WWP1, FAN1, RELCH, BROX, CHM, RORA, PUS7L, BRWD3, TNKS2, POLI, PCM1, DZIP3, GNPDA2, ZKSCAN1, ZBTB37, ZC3H7A,
SP3, TUBE1, AACSP1, CCNT1, ETAA1, IREB2, ZNF81, KRR1P1, MOSPD2, ZFAND5, RCOR3, MRPL42, DDHD2, UBXN7, FBXO3, WDR5B, RNF138, HOOK3, WHAMMP2, E2F5, PRKAR1A, HCFC2, ZBTB33, ZNF112, RBL2,
MAPK8, MINDY3, RP11-474D14.2, AGO4, ZNF780A, DENND4A, KATNBL1, EPC2, NAA25, CH17-64J14.4, DGKH, INTS2, LNPEP, GABPA, DHX36, PCF11, FKTN, PPP6R3, ZMYM6, FBXO30, HP1BP3, FBXL4, USPL1, ARPP19, USO1

Transcription factor: ZNF841 (zinc finger protein 841)
